Compound: RO4629078-000
Species: Homo sapiens
Database: Probes & Drugs

Targets (92):
- LATS1 (large tumor suppressor kinase 1): inhibitor; biochemical pActivity 6.02
- CDK7 (cyclin dependent kinase 7): inhibitor; biochemical pActivity 6.95
- CAMKK2 (calcium/calmodulin dependent protein kinase kinase 2): inhibitor; biochemical pActivity 6.23
- ULK1 (unc-51 like autophagy activating kinase 1): inhibitor; biochemical pActivity 6.4
- RIPK2 (receptor interacting serine/threonine kinase 2): inhibitor; biochemical pActivity 6.11
- BMP2K (BMP2 inducible kinase): inhibitor; biochemical pActivity 6.2
- CHEK1 (checkpoint kinase 1): inhibitor; biochemical pActivity 6.07
- EPHA1 (EPH receptor A1): inhibitor; biochemical pActivity 6.4
- TBK1 (TANK binding kinase 1): inhibitor; biochemical pActivity 5.83
- BUB1 (BUB1 mitotic checkpoint serine/threonine kinase): inhibitor; biochemical pActivity 5.71
- LCK (LCK proto-oncogene, Src family tyrosine kinase): inhibitor; biochemical pActivity 6.39
- ULK3 (unc-51 like kinase 3): inhibitor; biochemical pActivity 5.82
- AXL (AXL receptor tyrosine kinase): inhibitor; biochemical pActivity 6.05
- EPHA4 (EPH receptor A4): inhibitor; biochemical pActivity 6.62
- SRC (SRC proto-oncogene, non-receptor tyrosine kinase): inhibitor; biochemical pActivity 6.45
- CSNK2A1 (casein kinase 2 alpha 1): inhibitor; biochemical pActivity 6.33
- ABL1 (ABL proto-oncogene 1, non-receptor tyrosine kinase): inhibitor; biochemical pActivity 6.21
- PLK4 (polo like kinase 4): inhibitor; biochemical pActivity 6.6
- PKN3 (protein kinase N3): inhibitor; biochemical pActivity 6.22
- MARK2 (microtubule affinity regulating kinase 2): inhibitor; biochemical pActivity 5.85
- NUAK2 (NUAK family kinase 2): inhibitor; biochemical pActivity 6.09
- SIK2 (salt inducible kinase 2): inhibitor; biochemical pActivity 6.39
- CSNK2A3 (casein kinase 2 alpha 3): inhibitor; biochemical pActivity 6.33
- LYN (LYN proto-oncogene, Src family tyrosine kinase): inhibitor; biochemical pActivity 6.17
- TNK2 (tyrosine kinase non receptor 2): inhibitor; biochemical pActivity 6.74
- PRKCQ (protein kinase C theta): inhibitor; biochemical pActivity 7.28
- FRK (fyn related Src family tyrosine kinase): inhibitor; biochemical pActivity 6.13
- PAK6 (p21 (RAC1) activated kinase 6): inhibitor; biochemical pActivity 7.36
- MTOR (mechanistic target of rapamycin kinase): inhibitor; biochemical pActivity 6.18
- CLK4 (CDC like kinase 4): inhibitor; biochemical pActivity 6.21
- RET (ret proto-oncogene): inhibitor; biochemical pActivity 6.48
- RPS6KA6 (ribosomal protein S6 kinase A6): inhibitor; biochemical pActivity 6.52
- GAK (cyclin G associated kinase): inhibitor; biochemical pActivity 6.68
- MAP3K11 (mitogen-activated protein kinase kinase kinase 11): inhibitor; biochemical pActivity 6.05
- PKN1 (protein kinase N1): inhibitor; biochemical pActivity 5.99
- PTK6 (protein tyrosine kinase 6): inhibitor; biochemical pActivity 6.16
- PRKACB (protein kinase cAMP-activated catalytic subunit beta): inhibitor; biochemical pActivity 5.96
- TEC (tec protein tyrosine kinase): inhibitor; biochemical pActivity 6.0
- PRKCD (protein kinase C delta): inhibitor; biochemical pActivity 5.93
- GRK6 (G protein-coupled receptor kinase 6): inhibitor; biochemical pActivity 6.01
- CSNK2A2 (casein kinase 2 alpha 2): inhibitor; biochemical pActivity 6.21
- ERCC2 (ERCC excision repair 2, TFIIH core complex helicase subunit): inhibitor; biochemical pActivity 6.11
- FYN (FYN proto-oncogene, Src family tyrosine kinase): inhibitor; biochemical pActivity 6.14
- MELK (maternal embryonic leucine zipper kinase): inhibitor; biochemical pActivity 5.66
- ATM (ATM serine/threonine kinase): inhibitor; biochemical pActivity 6.91
- PTK2B (protein tyrosine kinase 2 beta): inhibitor; biochemical pActivity 6.68
- GSK3A (glycogen synthase kinase 3 alpha): inhibitor; biochemical pActivity 6.76
- HCK (HCK proto-oncogene, Src family tyrosine kinase): inhibitor; biochemical pActivity 6.31
- PRKX (protein kinase cAMP-dependent X-linked catalytic subunit): inhibitor; biochemical pActivity 5.87
- MARK3 (microtubule affinity regulating kinase 3): inhibitor; biochemical pActivity 5.93
- AURKB (aurora kinase B): inhibitor; biochemical pActivity 5.92
- PRKAG1 (protein kinase AMP-activated non-catalytic subunit gamma 1): inhibitor; biochemical pActivity 6.5
- TNK1 (tyrosine kinase non receptor 1): inhibitor; biochemical pActivity 6.8
- ACAD11 (acyl-CoA dehydrogenase family member 11): inhibitor; biochemical pActivity 5.9
- PIP4K2C (phosphatidylinositol-5-phosphate 4-kinase type 2 gamma): inhibitor; biochemical pActivity 6.7
- PRKD3 (protein kinase D3): inhibitor; biochemical pActivity 5.76
- PHKG2 (phosphorylase kinase catalytic subunit gamma 2): inhibitor; biochemical pActivity 5.98
- FLT3 (fms related receptor tyrosine kinase 3): inhibitor; biochemical pActivity 5.88
- ACVR1 (activin A receptor type 1): inhibitor; biochemical pActivity 5.94
- EPHB4 (EPH receptor B4): inhibitor; biochemical pActivity 6.79
- AAK1 (AP2 associated kinase 1): inhibitor; biochemical pActivity 6.47
- RPS6KA3 (ribosomal protein S6 kinase A3): inhibitor; biochemical pActivity 5.96
- ABL2 (ABL proto-oncogene 2, non-receptor tyrosine kinase): inhibitor; biochemical pActivity 6.66
- FER (FER tyrosine kinase): inhibitor; biochemical pActivity 6.71
- PRKAA2 (protein kinase AMP-activated catalytic subunit alpha 2): inhibitor; biochemical pActivity 6.18
- BCR (BCR activator of RhoGEF and GTPase): inhibitor; biochemical pActivity 6.54
- MYLK3 (myosin light chain kinase 3): inhibitor; biochemical pActivity 5.66
- PRKAG2 (protein kinase AMP-activated non-catalytic subunit gamma 2): inhibitor; biochemical pActivity 6.6
- PTK2 (protein tyrosine kinase 2): inhibitor; biochemical pActivity 6.6
- CSK (C-terminal Src kinase): inhibitor; biochemical pActivity 6.38
- EPHB1 (EPH receptor B1): inhibitor; biochemical pActivity 6.56
- YES1 (YES proto-oncogene 1, Src family tyrosine kinase): inhibitor; biochemical pActivity 6.32
- TAOK1 (TAO kinase 1): inhibitor; biochemical pActivity 5.76
- EPHB3 (EPH receptor B3): inhibitor; biochemical pActivity 6.1
- CDKL5 (cyclin dependent kinase like 5): inhibitor; biochemical pActivity 5.63
- FLT4 (fms related receptor tyrosine kinase 4): inhibitor; biochemical pActivity 6.41
- PRKACA (protein kinase cAMP-activated catalytic subunit alpha): inhibitor; biochemical pActivity 5.83
- PAK4 (p21 (RAC1) activated kinase 4): inhibitor; biochemical pActivity 6.41
- BTK (Bruton tyrosine kinase): inhibitor; biochemical pActivity 6.44
- EPHB2 (EPH receptor B2): inhibitor; biochemical pActivity 6.75
- PRKD2 (protein kinase D2): inhibitor; biochemical pActivity 5.68
- NUAK1 (NUAK family kinase 1): inhibitor; biochemical pActivity 6.11
- CLK1 (CDC like kinase 1): inhibitor; biochemical pActivity 6.52
- GSK3B (glycogen synthase kinase 3 beta): inhibitor; biochemical pActivity 6.62
- FGFR1 (fibroblast growth factor receptor 1): inhibitor; biochemical pActivity 5.85
- EPHA2 (EPH receptor A2): inhibitor; biochemical pActivity 6.47
- AURKA (aurora kinase A): inhibitor; biochemical pActivity 6.15
- EPHA5 (EPH receptor A5): inhibitor; biochemical pActivity 6.59
- JAK1 (Janus kinase 1): inhibitor; biochemical pActivity 5.98
- MARK4 (microtubule affinity regulating kinase 4): inhibitor; biochemical pActivity 6.16
- STK10 (serine/threonine kinase 10): inhibitor; biochemical pActivity 6.03
- PRKAA1 (protein kinase AMP-activated catalytic subunit alpha 1): inhibitor; biochemical pActivity 6.46
